Organism: Homo sapiens
Source: DGIdb

Targets (4):
- KAT2A (lysine acetyltransferase 2A): DTC
- AR (androgen receptor): DTC
- ATAD5 (ATPase family AAA domain containing 5): DTC
- VDR (vitamin D receptor): DTC

Compound: TRIPHENYLSTANNYL ACETATE
